# fatty acid activation

Organism: Homo sapiens
Source: HumanCyc, ConsensusPathDB

Genes (8):
ACSBG1, ACSBG2, ACSL1, ACSL3, ACSL4, ACSL5, ACSL6, SLC27A2
